epiboly involved in gastrulation with mouth forming second
Danio rerio, Gene Ontology annotations

The expansion of one cell sheet over other cells involved in deuterostomic gastrulation.

Identifier: GO:0055113
Parent terms: is a embryonic morphogenesis; is a epiboly; part of gastrulation with mouth forming second
Aspect: biological process
Evidence codes: IEA electronic annotation; IGI genetic interaction; IMP mutant phenotype

Genes annotated directly (24):
- cyth1a (cytohesin 1a): acts upstream of or within, IGI with cyth1b, cyth4a, cyth3a PMID:28736167
- arhgef7b (Rho guanine nucleotide exchange factor 7b): acts upstream of or within, IMP PMID:20405038
- rnf111 (ring finger protein 111): acts upstream of or within, IMP PMID:25619648
- megf8 (multiple EGF-like-domains 8): acts upstream of or within, IMP PMID:23063620
- pcdh18a (protocadherin 18a): acts upstream of or within, IMP PMID:18468594
- pou5f3 (POU domain, class 5, transcription factor 3): acts upstream of or within, IMP PMID:18215655
- cdh1 (cadherin 1, type 1, E-cadherin (epithelial)): acts upstream of or within, IGI with ZFIN:ZDB-MRPHLNO-050421-1, ZFIN:ZDB-MRPHLNO-100423-4 PMID:19278297; IMP PMID:19598108; IGI with ZFIN:ZDB-GENO-110729-1 PMID:19609345 | involved in, IEA
- pfn1 (profilin 1): acts upstream of or within, IGI with ZFIN:ZDB-MRPHLNO-090115-2, ZFIN:ZDB-MRPHLNO-090115-3 PMID:18941507; IMP PMID:18941507
- slc39a10 (solute carrier family 39 member 10): acts upstream of or within, IMP PMID:27274087
- sox19b (SRY-box transcription factor 19b): acts upstream of or within, IMP PMID:22209980
- sdc3 (syndecan 3): acts upstream of or within, IMP PMID:22399807
- map9 (microtubule-associated protein 9): acts upstream of or within, IMP PMID:24553125
- aplnra (apelin receptor a): acts upstream of or within, IMP PMID:19922670
- epcam (epithelial cell adhesion molecule): acts upstream of or within, IGI with ZFIN:ZDB-MRPHLNO-050421-1 PMID:19609345
- chuk (component of inhibitor of nuclear factor kappa B kinase complex): acts upstream of or within, IMP PMID:20692251
- dsg2.1 (desmoglein 2, tandem duplicate 1): acts upstream of or within, IMP PMID:22235774 | involved in, IEA
- cyth4a (cytohesin 4a): acts upstream of or within, IGI with cyth1b, cyth1a, cyth3a PMID:28736167
- dsc2l (desmocollin 2 like): acts upstream of or within, IMP PMID:22235774 | involved in, IEA
- satb2 (SATB homeobox 2): acts upstream of or within, IMP PMID:20814748
- npc1 (Niemann-Pick disease, type C1): acts upstream of or within, IMP PMID:21576600
- sdc4 (syndecan 4): acts upstream of or within, IMP PMID:22399807
- cyth3a (cytohesin 3a): acts upstream of or within, IGI with cyth1b, cyth1a, cyth4a PMID:28736167
- cyth1b (cytohesin 1b): acts upstream of or within, IGI with cyth1a, cyth4a, cyth3a PMID:28736167
- diaph2 (diaphanous related formin 2): acts upstream of or within, IGI with ZFIN:ZDB-MRPHLNO-090115-2, ZFIN:ZDB-MRPHLNO-090115-3 PMID:18941507; IMP PMID:18941507

Genes annotated directly: involved in, IEA (8):
- dsg2l (desmoglein 2 like)
- cdh13 (cadherin 13, H-cadherin (heart))
- cdh26.1 (cadherin 26, tandem duplicate 1)
- cdh31 (cadherin 31)
- cdh28 (cadherin 28)
- si:dkey-30c15.12 (si:dkey-30c15.12)
- cdh30 (cadherin 30)
- dsg2.2 (desmoglein 2, tandem duplicate 2)
